Experiment (factor, PMID, method, cell type, species): ELF1 20517297 CHIPSEQ JURKAT HUMAN
Species: Homo sapiens
Database: ChEA3, literature ChIP-seq library
Content: genes bound by the factor in one published ChIP-seq study

Putative targets (929):
AAGAB, ABHD14B, ABI1, ABTB3, ACBD5, ACER1, ACO2, ACOT12, ACOT2, ACOT7, ACP1, ACSS2, ACTL9, ACTR8, ACYP1, ADGRV1, ADO, ADRB3, AFM, AGFG2, AGO2, AGO3, AGTPBP1, AGTRAP, AHDC1,
AHNAK, AK1, AKT1S1, ALAS2, ALOXE3, ANAPC1, ANGEL1, ANGPTL7, ANKLE1, ANKRD54, ANXA4, AP1M2, AP3B2, AP3D1, APC2, APCDD1L, API5, APOA1, APOBEC3A, APOL4, AQP10, ARCN1, ARF1, ARF4, ARHGAP26,
ARHGAP27, ARHGEF15, ARHGEF18, ARL2, ARL2BP, ARL8A, ARMC10, ARRDC2, ASB17, ASGR1, ATAD2, ATL3, ATOX1, ATP13A1, ATP2A1, ATP5MF, ATP5MK, ATP6V0E1, ATXN2L, AURKAIP1, AZI2, B3GNT3, B3GNT4, B4GALT2, BAG1,
BBIP1, BCAR4, BCAS2, BCL2L2, BEST2, BIN3, BLOC1S1, BLOC1S2, BLOC1S5, BMP1, BMS1, BTBD2, BTN3A1, C1QL4, C1QTNF2, C1QTNF4, CA7, CACNB1, CAGE1, CALB1, CAP1, CAPS, CASC2, CAVIN4, CBR3,
CBX2, CCDC117, CCDC121, CCDC154, CCDC40, CCDC61, CCNDBP1, CCNG1, CCNL2, CCNQP1, CCR7, CCS, CCT6A2P, CD14, CD1C, CD276, CD2BP2, CD320, CD34, CD40, CD5, CD9, CDCA8, CDH5, CDK11B,
CDK5R2, CEACAM16, CEACAM18, CEACAM19, CEACAM6, CEACAM8, CECR7, CEP55, CES1, CFAP144, CFAP52, CFAP65, CFHR1, CHAF1A, CHEK2, CHERP, CHMP1B, CHP2, CHRNA4, CHRNB2, CHST3, CIB4, CIDEC, CIMAP1A, CIMAP1D,
CIT, CLASRP, CLCF1, CLDN7, CLEC14A, CLINT1, CLIP2, CNGB3, CNOT3, COL16A1, COL5A3, COL6A4P2, COL9A2, COMP, COPS3, COPS7A, COPZ1, COQ2, COQ8B, CPSF1, CPXM1, CRACD, CRAT, CREM, CROCC,
CRTC1, CRYAA, CST7, CSTB, CTBP1, CTIF, CTSB, CTSS, CUEDC2, CUL1, CUL7, CUX1, CYGB, CYTH2, D2HGDH, DAND5, DBNDD2, DBP, DCD, DCST1, DCTN1, DDX52, DEFB122, DEFB123, DESI1,
DIPK1A, DLG4, DMAC2L, DMTN, DNAJC8, DND1, DPEP2, DPF1, DPP9, DRC3, DUSP1, DYNC2I2, EAF2, ECHS1, ECT2L, EFCAB8, EGLN2, EHD1, EIF2AK1, EIF3D, EIF3L, EIF4EBP3, ELL, EMC3, EML3,
EPHX1, EPS15L1, ERCC1, ESPL1, ESPNL, ETFA, EXOSC1, EXOSC3, FADS3, FAM110C, FAM110D, FAM114A1, FAM120C, FAM171A2, FAM86C1P, FASTKD1, FBLN5, FBXL14, FBXO25, FBXO36, FCGR2C, FCN3, FILIP1, FKBP5, FLCN,
FLRT1, FLYWCH1, FMN1, FOSB, FOXE1, FOXF1, FPR1, FRG2, GAPDH, GARIN1A, GAS2L1, GATA5, GATAD2A, GBA1, GBGT1, GDF15, GFM1, GFUS, GGA2, GHITM, GIMAP1, GIMAP2, GLIPR2, GLYCAM1, GMNN,
GNA15, GNB3, GNL3, GNPDA1, GNPTG, GOLGA6B, GPI, GPR108, GPR162, GPR55, GPSM1, GRIK5, GRPEL2, GSTO1, GTF3C1, GTPBP1, GTPBP2, GTPBP4, GUCA1A, H2BC17, H2BC5, H2BC8, H2BW2, HABP4, HAPLN4,
HARS1, HAUS3, HAUS7, HBA2, HCN2, HCRT, HDAC6, HES5, HES7, HMG20B, HMX2, HNF4A, HOMEZ, HORMAD2, HOXA13, HOXB13, HOXB8, HOXC9, HPD, HPS1, HPS5, HPX, HRAS, HRH1, HRK,
HRNR, HS3ST6, HSD17B14, HSD3B7, HSDL2, HSFX2, HSPB8, HTR3B, HYAL1, HYCC2, IAH1, ICAM1, ID3, IDI1, IGFN1, IGLON5, IL31, IL32, INO80, INTS1, INTS2, INTS4, IP6K2, IRGQ, ISG15,
ISL2, ISYNA1, ITGA5, ITGAE, ITGAL, JMJD8, JPH2, JRK, JUNB, JUND, KATNA1, KBTBD2, KCNC4, KCND1, KCNH5, KCNJ13, KCNN1, KCNN3, KCTD13, KCTD4, KCTD5, KDM2A, KHDRBS1, KIAA0753, KIF26B,
KLRB1, KMT2A, KMT5C, KPNA7, KREMEN2, KRT17, KRT222, KRT26, KRT32, KRT33A, KRT35, KRT37, KRT6C, KRT73, KRTCAP3, LAG3, LAIR1, LAIR2, LAMC1, LCE1A, LCN10, LENEP, LENG8, LILRA4, LILRB2,
LILRB4, LILRB5, LILRP2, LIN28A, LIN9, LINC00174, LMOD1, LNPEP, LORICRIN, LOXL2, LPCAT4, LRP3, LRRC37A, LRRC46, LRRC47, LRRC55, LRRC56, LRRC8A, LRRC8B, LXN, LYL1, LYZL6, MAN2B1, MAP1S, MAP7D1,
MAPK13, MAPK8IP3, MATN4, MAVS, MBD3L2, MBD3L5, MBOAT7, MCM8, MDM4, MED1, MED20, MED24, MEPCE, METTL6, MEX3D, MGAT1, MIEF2, MIR1225, MIR124-3, MIR147A, MIR192, MIR202, MIR210, MIR320B2, MIR379,
MIR512-2, MIR515-2, MIR761, MIR937, MIRLET7G, MLXIP, MMP28, MNDA, MNX1, MOB1B, MPG, MROH1, MS4A15, MSS51, MT1X, MTA2, MTARC1, MTMR4, MTSS2, MUC20, MUSK, MX1, MXI1, MYBPHL, MYD88,
MYH3, MYH7B, MYH9, MYL12A, MYL2, MYLK2, MYO15A, MYO19, MYO1C, MYO9B, NAA15, NAA40, NABP2, NACAD, NAE1, NAGLU, NAPG, NDUFA2, NDUFA3, NDUFS7, NEFH, NIBAN2, NIPAL2, NKIRAS1, NKX1-2,
NLRP11, NMRK2, NOL6, NONO, NOP2, NPPA, NRN1L, NRSN2, NSMAF, NTSR2, NUMBL, NUP210, ODAD1, ODAD3, ODF2, OR10A3, OR10J3, OR1I1, OR2V2, OR2Y1, OR4Q3, OR5A2, ORAI3, OST4, OTUB1,
P2RX6P, P2RX7, P4HTM, PACS1, PAK4, PANX1, PANX3, PAQR7, PARP6, PATE2, PCDH12, PCNX3, PDAP1, PDCD2L, PDCL2, PDE4A, PDPK1, PDXP, PELP1, PER1, PEX1, PFKM, PGD, PGLYRP4, PHKG1,
PHLDB1, PHTF1, PHYHD1, PIDD1, PIGG, PIGM, PIGO, PIGQ, PIGU, PIP5KL1, PKN1, PKP1, PLCB2, PLCD1, PLEC, PLEKHJ1, PLPP6, PLPPR3, PLSCR3, PLVAP, PM20D2, PMS2P1, PNPLA6, POLK, POLR1D,
POP1, PPP1CB, PPP1R26, PPP1R3E, PPP1R7, PPP2CB, PPP2R1B, PPP2R5D, PPP4R3B, PPRC1, PRELP, PRKAR1B, PRMT7, PROC, PROCR, PRPF3, PRR14, PRR7, PRRG2, PRSS16, PRSS33, PRX, PSD, PSG11, PSG3,
PSMB3, PSMD13, PTTG3P, QARS, QPRT, RAB11FIP1, RAB1A, RAB23, RAB26, RAB33A, RAB40C, RAB5B, RAD9B, RANBP6, RASGRP1, RASSF1, RBM14, RBM22, RBSN, RBX1, RCC1, RCSD1, RDM1, RERE, RGS10,
RHBDD2, RHBG, RHOT1, RHOT2, RNASE11, RNASE9, RNASEH1, RNASEH2A, RNASEH2C, RNF114, RNF123, RNF17, RNF175, RNF182, RNF220, RNH1, ROBO3, ROMO1, RPAIN, RPL11, RPL19P12, RPL23AP7, RPPH1, RPS15, RPS16,
RPS19BP1, RPS6, RPS6KL1, RSF1, RTKN, RTL1, RUVBL2, S100A6, S100A7A, S100A7P3, S1PR5, SAFB, SART3, SASH3, SAT2, SCAF1, SCARF1, SCFD1, SCN8A, SCP2, SCPEP1, SCRT1, SDAD1, SDC4, SDF4,
SEC23B, SEH1L, SELENOT, SELP, SEMG2, SEPHS2, SERINC2, SERPINA3, SERTAD1, SETD7, SFXN3, SGO2, SGSM2, SH2B1, SHBG, SHE, SIGLEC10, SIPA1, SIRPG, SIT1, SLC10A4, SLC11A1, SLC12A1, SLC12A4, SLC16A10,
SLC16A14, SLC1A4, SLC22A17, SLC22A7, SLC25A17, SLC25A2, SLC25A38, SLC25A42, SLC25A45, SLC2A12, SLC30A2, SLC30A3, SLC35B4, SLC35G5, SLC38A3, SLC38A5, SLC39A13, SLC43A3, SLC6A3, SLC71A1, SLC7A1, SLCO2B1, SLURP1, SNAPC4, SNAR-A6,
SNAR-A8, SNORA55, SNORA64, SNORD60, SNPH, SNRPB, SNX4, SOAT1, SOCS1, SOD1, SON, SOWAHD, SPAG8, SPATA31D1, SPDEF, SPEF1, SPEN, SPHAR, SPIB, SPN, SPNS2, SPNS3, SPTA1, SPTY2D1, SRF,
SRRM3, SSBP4, STAG3L1, STAMBP, STK10, STK11, STK32C, STOX2, STT3A, STX10, SUPV3L1, SUV39H2, SYNGR3, SYNM, SYPL2, SYT12, SZT2, TAAR8, TAF12, TAF15, TAF1C, TAL1, TAOK2, TAOK3, TBC1D24,
TBK1, TBX21, TCAP, TCTA, TCTN1, TDRD12, TERF2, TEX13B, TEX261, TFAP4, TFRC, TGFB2, THAP3, THUMPD3, TIMM17B, TLCD3A, TLK2, TMBIM1, TMC7, TMC8, TMEM109, TMEM18, TMEM202, TMEM218, TMEM54,
TMEM61, TMEM72, TMPRSS4, TMT1A, TNFRSF1A, TNK1, TNK2, TNRC6C, TOMM22, TOMM5, TOPORS, TOR1B, TPX2, TRAF3, TRAIP, TREML2, TRIM16L, TRIM23, TRIM4, TRIM64B, TRIM65, TSEN34, TSG101, TSKS, TSPAN16,
TSSK6, TST, TTC36, TTTY4, TTYH2, TUBGCP4, TUSC2, TYMS, TYROBP, UBE2H, UBE2Q1, UBFD1, UBOX5, UBR4, UHRF2, USHBP1, USO1, USP6, VAMP2, VASN, VCP, VDAC3, VPS18, VPS33B, VSTM2L,
VSX2, VWCE, WBP2, WDR11, WDR4, WDR82, WEE1, WFDC10B, WFIKKN1, WNT10A, WNT3, WRAP73, XKR3, XPC, XPO7, XTBD1, YIPF5, YJEFN3, YPEL3, YWHAE, ZAN, ZBTB21, ZBTB25, ZBTB49, ZBTB7B,
ZC3H12A, ZC3H7A, ZCCHC7, ZDHHC1, ZDHHC6, ZFAND2B, ZFPM1, ZFTRAF1, ZMYND12, ZMYND15, ZNF114, ZNF12, ZNF135, ZNF17, ZNF174, ZNF200, ZNF224, ZNF225, ZNF250, ZNF251, ZNF284, ZNF34, ZNF347, ZNF415, ZNF428,
ZNF432, ZNF442, ZNF518A, ZNF527, ZNF534, ZNF550, ZNF555, ZNF564, ZNF57, ZNF575, ZNF578, ZNF582, ZNF595, ZNF609, ZNF654, ZNF689, ZNF699, ZNF7, ZNF708, ZNF717, ZNF764, ZNF768, ZNF781, ZNF787, ZNF800,
ZNF845, ZNF875, ZNFX1, ZSCAN18
